Organism: Rattus norvegicus
Source: Gene Ontology annotations
Aspect: biological process
Evidence codes: IBA biological aspect of ancestor; IDA direct assay; IEA electronic annotation; IEP expression pattern; ISO sequence orthology; ISS sequence or structural similarity; TAS traceable author statement

Genes annotated directly (6):
- Cpt1a: involved in, TAS PMID:12826662; IDA PMID:21990363; IDA PMID:24222496; IBA; 2 more
- Cpt1b: involved in, IDA PMID:24222496; IBA; IEA
- Cpt1c: involved in, IDA PMID:18192268; IBA
- Cpt2: involved in, ISS; ISO
- Crot: involved in, ISS; ISO
- Por (cytochrome p450 oxidoreductase): involved in, IEP PMID:16616465

Genes annotated directly: acts upstream of or within, ISO (4):
- Acadm (acyl-CoA dehydrogenase medium chain)
- Aldh9a1 (aldehyde dehydrogenase 9 family, member A1)
- Slc22a5 (solute carrier family 22 member 5)
- Slc22a4 (solute carrier family 22 member 4)

Shown not to apply (1):
- Cpt1c : involved in, IDA PMID:24222496

Further genes annotated to more specific terms (6):
- Acadl (acyl-CoA dehydrogenase, long chain)
- Bbox1 (gamma-butyrobetaine hydroxylase 1)
- Crat
- Shmt1 (serine hydroxymethyltransferase 1)
- Slc25a45 (solute carrier family 25, member 45)
- Tmlhe (trimethyllysine hydroxylase, epsilon)

GO term: carnitine metabolic process
The chemical reactions and pathways involving carnitine (hydroxy-trimethyl aminobutyric acid), a compound that participates in the transfer of acyl groups across the inner mitochondrial membrane.
Identifier: GO:0009437
Synonyms: carnitine metabolism; vitamin Bt metabolic process; vitamin Bt metabolism
Parent terms: is a amino-acid betaine metabolic process
Child terms with annotated genes: carnitine metabolic process, CoA-linked (3); carnitine catabolic process (1); carnitine biosynthetic process (6)
